sarcosine oxidase activity
Pseudomonas aeruginosa PAO1, Gene Ontology annotations

Catalysis of the reaction: H2O + O2 + sarcosine = formaldehyde + glycine + H2O2.

Identifier: GO:0008115
Parent terms: is a oxidoreductase activity, acting on the CH-NH group of donors, oxygen as acceptor
Aspect: molecular function
Evidence codes: IEA electronic annotation; IMP mutant phenotype

Genes annotated directly (4):
- soxG (sarcosine oxidase subunit gamma): enables, IMP PMID:17951386; IEA
- soxA (sarcosine oxidase subunit alpha): enables, IMP PMID:17951384; IEA
- soxB (sarcosine oxidase subunit beta): enables, IMP PMID:17951380; IEA
- soxD (sarcosine oxidase subunit delta): enables, IMP PMID:17951382; IEA
